Compound: Anabasine
Species: Homo sapiens
Database: Probes & Drugs

Targets (9):
- CHRNA4 (cholinergic receptor nicotinic alpha 4 subunit): biochemical pActivity 5.96
- CHRNA7 (cholinergic receptor nicotinic alpha 7 subunit): biochemical pActivity 5.58
- CHRNB2 (cholinergic receptor nicotinic beta 2 subunit): biochemical pActivity 5.96
- CYP1A2 (cytochrome P450 family 1 subfamily A member 2): biochemical pActivity 5.3
- CYP2A6 (cytochrome P450 family 2 subfamily A member 6): biochemical pActivity 4.49
- CYP2C19 (cytochrome P450 family 2 subfamily C member 19): biochemical pActivity 5.7
- CYP2D6 (cytochrome P450 family 2 subfamily D member 6 (gene/pseudogene)): biochemical pActivity 5.1
- KMT2A (lysine methyltransferase 2A): biochemical pActivity 4.4
- MEN1 (menin 1): biochemical pActivity 4.4
